Relations of Saccharomyces cerevisiae SSA2 in curated interaction databases, through Pathway Commons

SSA2 interacts with AAC1 (IntAct) [PMID 16429126]; AAR2 (IntAct) [PMID 19536198]; ABP1 (IntAct) [PMID 19536198]; ACE2 (IntAct) [PMID 19536198]; ACO1 (IntAct) [PMID 19536198, 22034500]; ACO2 (IntAct) [PMID 16429126]; ADH1 (IntAct) [PMID 16284124]; ADH2 (IntAct) [PMID 22034500]; ADH3 (IntAct) [PMID 16429126, 19536198, 22034500]; ADH6 (IntAct) [PMID 19536198]; AIF1 (IntAct) [PMID 16429126]; ALG11 (IntAct) [PMID 19536198]; ALG12 (IntAct) [PMID 16429126, 19536198]; ALG13 (IntAct) [PMID 19536198]; ALG14 (IntAct) [PMID 16429126]; ALG5 (IntAct) [PMID 19536198]; ALG9 (IntAct) [PMID 19536198]; ARD1 (IntAct) [PMID 16429126, 19536198]; ARF1 (IntAct/BioGRID) [PMID 19536198, 22940862]; ARF2 (IntAct) [PMID 16429126, 19536198]; ARG1 (IntAct) [PMID 16429126]; ARL1 (IntAct) [PMID 19536198]; ARL3 (IntAct) [PMID 19536198]; ARP1 (IntAct) [PMID 19536198]; ART5 (IntAct) [PMID 16429126, 17559233, 19536198].
SSA2 interacts with ATG12 (IntAct) [PMID 19536198]; ATG13 (IntAct) [PMID 17559233]; ATG3 (IntAct) [PMID 16429126, 19536198]; ATP5 (IntAct) [PMID 16429126]; AVL9 (IntAct) [PMID 19536198]; BAT1 (IntAct) [PMID 16429126, 22034500]; BAT2 (IntAct) [PMID 16429126, 22034500]; BCD1 (IntAct) [PMID 19536198]; BDH2 (IntAct) [PMID 19536198]; BDP1 (IntAct) [PMID 19536198]; BMS1 (IntAct) [PMID 19536198]; BRF1 (IntAct) [PMID 16429126, 19536198]; BST1 (IntAct) [PMID 19536198]; BTS1 (IntAct) [PMID 16429126, 19536198]; BUB1 (IntAct) [PMID 19536198]; BUB3 (IntAct) [PMID 19536198]; CAP2 (IntAct) [PMID 19536198]; CBR1 (IntAct) [PMID 19536198]; CCA1 (IntAct) [PMID 16429126]; CCL1 (IntAct/BioGRID) [PMID 16429126, 19536198]; CCR4 (IntAct) [PMID 16429126]; CCT2 (IntAct) [PMID 19536198]; CCT4 (IntAct) [PMID 19536198]; CCT6 (IntAct/BioGRID) [PMID 18511909, 19536198]; CCT7 (IntAct) [PMID 16429126].
SSA2 interacts with CCT8 (IntAct) [PMID 19536198]; CDC123 (IntAct) [PMID 19536198]; CDC16 (IntAct) [PMID 16429126]; CDC20 (IntAct) [PMID 19536198]; CDC21 (IntAct/BioGRID) [PMID 16429126, 25172955]; CDC23 (IntAct) [PMID 16429126, 19536198]; CDC25 (IntAct/BioGRID) [PMID 10094633, 17559233]; CDC27 (IntAct) [PMID 16429126]; CDC34 (IntAct) [PMID 19536198]; CDC45 (IntAct) [PMID 16429126]; CDC73 (IntAct/BioGRID) [PMID 19536198]; CDH1 (IntAct) [PMID 17559233]; CHC1 (IntAct) [PMID 16429126, 19536198]; CHD1 (IntAct) [PMID 19536198]; CHL1 (IntAct) [PMID 19536198]; CIR1 (IntAct) [PMID 19536198]; CKS1 (IntAct) [PMID 16429126, 19536198]; CLG1 (IntAct/BioGRID) [PMID 23217712]; CLN2 (IntAct) [PMID 16429126, 19536198]; CLN3 (IntAct/BioGRID) [PMID 23217712]; CLP1 (IntAct) [PMID 16429126]; COA3 (IntAct) [PMID 19536198]; COG3 (IntAct) [PMID 16429126]; COG5 (IntAct) [PMID 16429126, 19536198]; COG6 (IntAct) [PMID 19536198].
SSA2 interacts with COG7 (IntAct) [PMID 19536198]; COG8 (IntAct) [PMID 16429126, 19536198]; COQ3 (BioGRID) [PMID 25631044]; COQ6 (IntAct) [PMID 16429126]; COQ9 (IntAct) [PMID 19536198]; COX11 (BioGRID) [PMID 22940862]; COX15 (IntAct) [PMID 16429126]; COX20 (BioGRID) [PMID 27550809]; COX5B (IntAct) [PMID 19536198]; CPA2 (IntAct) [PMID 16429126]; CST6 (IntAct) [PMID 19536198]; CTR9 (IntAct/BioGRID) [PMID 16429126, 19536198]; CTS1 (IntAct) [PMID 19536198]; CUL3 (IntAct) [PMID 19536198]; CWC22 (IntAct) [PMID 19536198]; CWC27 (IntAct) [PMID 19536198]; CYC1 (IntAct) [PMID 16284124]; DAD1 (IntAct) [PMID 19536198]; DAT1 (IntAct) [PMID 19536198]; DCP1 (IntAct/BioGRID) [PMID 10523645, 16429126]; DCP2 (IntAct) [PMID 16429126, 19536198]; DDI2 (IntAct) [PMID 19536198]; DDR2 (IntAct) [PMID 19536198]; DEF1 (IntAct) [PMID 16429126, 19536198]; DET1 (IntAct) [PMID 16429126].
SSA2 interacts with DIA4 (IntAct) [PMID 19536198]; DIS3 (IntAct/BioGRID) [PMID 16429126, 19536198]; DMC1 (IntAct) [PMID 19536198]; DNA2 (IntAct) [PMID 16429126, 19536198]; DNM1 (IntAct) [PMID 16429126, 19536198]; DPH1 (IntAct) [PMID 19536198]; DPH2 (IntAct) [PMID 19536198]; DPH5 (IntAct) [PMID 16429126, 19536198]; DPM1 (IntAct) [PMID 16429126]; DSN1 (IntAct/BioGRID) [PMID 16429126, 19536198, 21107429]; DTD1 (IntAct) [PMID 16429126]; EAF1 (IntAct) [PMID 19536198]; ECM1 (IntAct) [PMID 16429126]; ECM2 (IntAct) [PMID 16429126, 19536198]; EDC3 (IntAct) [PMID 16429126, 19536198]; EHD3 (IntAct) [PMID 16429126, 19536198]; ELA1 (IntAct) [PMID 19536198]; ELF1 (IntAct) [PMID 19536198]; ELP2 (IntAct) [PMID 16429126]; ELP3 (IntAct) [PMID 16429126, 19536198]; ENO1 (IntAct) [PMID 16284124, 16429126, 19536198, 22034500]; ENO2 (IntAct) [PMID 16284124]; ENT1 (IntAct) [PMID 16429126]; ENT2 (IntAct) [PMID 16429126]; EPT1 (IntAct) [PMID 19536198].
SSA2 interacts with ESF1 (IntAct) [PMID 19536198]; ESS1 (IntAct/BioGRID) [PMID 16429126, 16606443, 19536198]; EXO1 (IntAct) [PMID 19536198]; FAR1 (IntAct) [PMID 16429126, 19536198]; FAT1 (IntAct) [PMID 16429126, 19536198]; FHL1 (IntAct) [PMID 19536198]; FIG4 (IntAct) [PMID 19536198]; FKH2 (IntAct) [PMID 19536198]; FPR1 (IntAct) [PMID 16284124, 16429126, 19536198]; FPR2 (IntAct/BioGRID) [PMID 19536198, 22940862]; FPR3 (IntAct) [PMID 16429126, 19536198]; FTH1 (IntAct) [PMID 16429126]; GAR1 (IntAct) [PMID 16429126, 19536198]; GAS2 (BioGRID) [PMID 22940862]; GAS5 (IntAct) [PMID 19536198]; GBP2 (IntAct) [PMID 16429126]; GCN1 (IntAct/BioGRID) [PMID 16429126, 19536198, 22940862]; GDE1 (IntAct/BioGRID) [PMID 19536198]; GET4 (IntAct) [PMID 19536198]; GGA1 (IntAct) [PMID 16429126]; GGA2 (IntAct) [PMID 19536198]; GLO1 (IntAct) [PMID 19536198]; GON7 (IntAct) [PMID 19536198]; GPN2 (IntAct) [PMID 19536198]; GPT2 (IntAct) [PMID 16429126].
SSA2 interacts with GSH1 (IntAct) [PMID 19536198]; HAS1 (IntAct) [PMID 19536198]; HAT1 (IntAct) [PMID 16429126, 19536198]; HEM1 (IntAct) [PMID 16429126, 22034500]; HES1 (IntAct) [PMID 19536198]; HFM1 (IntAct) [PMID 19536198]; HGH1 (IntAct) [PMID 16429126]; HLR1 (IntAct) [PMID 17559233]; HMG1 (IntAct) [PMID 16429126]; HMG2 (IntAct) [PMID 16429126]; HPF1 (IntAct) [PMID 19536198]; HSF1 (BioGRID) [PMID 27831465]; ICE2 (IntAct) [PMID 16429126]; IDH1 (IntAct) [PMID 22034500]; IDH2 (IntAct) [PMID 16429126, 19536198, 22034500]; IMD3 (IntAct) [PMID 19536198]; IMD4 (IntAct) [PMID 19536198]; IMP4 (IntAct/BioGRID) [PMID 19536198, 21724601]; INO80 (IntAct) [PMID 16429126, 19536198]; IRS4 (IntAct) [PMID 19536198]; ISM1 (IntAct) [PMID 19536198]; KRR1 (IntAct) [PMID 16429126]; KTI12 (IntAct) [PMID 19536198]; LAG1 (IntAct) [PMID 16429126]; LAP3 (IntAct) [PMID 16429126, 19536198].
SSA2 interacts with LEO1 (IntAct) [PMID 19536198]; LEU1 (IntAct) [PMID 16284124, 16429126, 19536198, 22034500]; LRE1 (IntAct) [PMID 17559233]; LSM1 (IntAct/BioGRID) [PMID 16429126, 19536198, 23222640]; LSM12 (IntAct) [PMID 16429126]; LSM3 (IntAct) [PMID 16429126, 19536198]; LSM4 (IntAct) [PMID 16429126]; LSM6 (IntAct) [PMID 16429126]; LSM7 (IntAct) [PMID 16429126]; LSM8 (IntAct) [PMID 16429126]; LSP1 (IntAct) [PMID 17559233, 19536198]; MAF1 (IntAct) [PMID 16429126, 17559233, 19536198]; MAK3 (IntAct) [PMID 19536198]; MAS1 (IntAct) [PMID 16429126]; MCM10 (IntAct) [PMID 17559233, 19536198]; MCM2 (IntAct/BioGRID) [PMID 19536198, 25172955]; MCM3 (IntAct/BioGRID) [PMID 19536198, 25172955]; MCM5 (IntAct/BioGRID) [PMID 16429126, 19536198, 25172955]; MCM6 (IntAct/BioGRID) [PMID 16429126, 25172955]; MCM7 (IntAct/BioGRID) [PMID 19536198, 25172955]; MDH1 (IntAct) [PMID 16429126, 22034500]; MDM1 (BioGRID) [PMID 22940862]; MDN1 (IntAct) [PMID 16429126, 19536198]; MDR1 (IntAct) [PMID 16429126]; MED1 (IntAct) [PMID 19536198].
SSA2 interacts with MED4 (IntAct) [PMID 19536198]; MED7 (IntAct) [PMID 19536198]; MED8 (IntAct) [PMID 19536198]; MHP1 (IntAct) [PMID 17559233, 19536198]; MID1 (BioGRID) [PMID 27935186]; MKS1 (IntAct) [PMID 16429126, 17559233]; MLC1 (IntAct) [PMID 19536198]; MLH1 (IntAct/BioGRID) [PMID 16429126, 19536198]; MON2 (IntAct) [PMID 16429126, 19536198]; MPC1 (IntAct) [PMID 19536198]; MPC2 (IntAct) [PMID 19536198]; MRC1 (IntAct) [PMID 19536198]; MRE11 (IntAct) [PMID 19536198]; MRM1 (IntAct) [PMID 22034500]; MRM2 (IntAct) [PMID 19536198]; MRP1 (IntAct) [PMID 16429126, 19536198, 22034500]; MRPL1 (IntAct) [PMID 16429126]; MRPL10 (IntAct) [PMID 16429126]; MRPL15 (IntAct) [PMID 16429126, 22034500]; MRPL16 (IntAct) [PMID 16429126]; MRPL17 (IntAct) [PMID 22034500]; MRPL19 (IntAct) [PMID 16429126]; MRPL22 (IntAct) [PMID 16429126]; MRPL23 (IntAct) [PMID 19536198, 22034500]; MRPL24 (IntAct) [PMID 16429126, 19536198].
SSA2 interacts with MRPL27 (IntAct) [PMID 19536198]; MRPL28 (IntAct) [PMID 22034500]; MRPL3 (IntAct) [PMID 16429126, 19536198, 22034500]; MRPL32 (IntAct) [PMID 19536198]; MRPL35 (IntAct) [PMID 16429126, 19536198, 22034500]; MRPL40 (IntAct) [PMID 19536198]; MRPL49 (IntAct) [PMID 22034500]; MRPL50 (IntAct) [PMID 19536198]; MRPL51 (IntAct) [PMID 22034500]; MRPL9 (IntAct) [PMID 16429126]; MRPS12 (IntAct) [PMID 19536198]; MRPS16 (IntAct) [PMID 19536198]; MRPS28 (IntAct) [PMID 19536198]; MRPS35 (IntAct) [PMID 19536198, 22034500]; MRPS5 (IntAct) [PMID 19536198]; MRPS9 (IntAct) [PMID 22034500]; MRT4 (IntAct) [PMID 19536198]; MRX1 (IntAct) [PMID 19536198]; MRX11 (IntAct) [PMID 19536198]; MRX4 (IntAct) [PMID 19536198]; MSH2 (IntAct) [PMID 16429126, 19536198]; MSH3 (IntAct) [PMID 16429126, 19536198]; MSH6 (IntAct) [PMID 16429126, 19536198]; MSI1 (IntAct) [PMID 19536198]; MSS51 (IntAct) [PMID 19536198].
SSA2 interacts with MTC1 (IntAct) [PMID 19536198]; MTF2 (IntAct) [PMID 16429126]; MTO1 (IntAct) [PMID 16429126]; NAB2 (IntAct) [PMID 19536198]; NAF1 (BioGRID) [PMID 15798213]; NAT2 (BioGRID) [PMID 22940862]; NAT5 (IntAct) [PMID 19536198]; NDC80 (IntAct/BioGRID) [PMID 16429126, 19536198, 22908312]; NDE1 (IntAct) [PMID 16429126]; NEO1 (IntAct) [PMID 16429126]; NFS1 (IntAct) [PMID 16429126, 19536198]; NHP2 (IntAct) [PMID 16429126]; NIP7 (IntAct) [PMID 19536198]; NMD3 (BioGRID) [PMID 28112732]; NMT1 (IntAct/BioGRID) [PMID 19536198]; NOB1 (IntAct) [PMID 16429126]; NOC4 (IntAct/BioGRID) [PMID 19536198]; NOP14 (IntAct) [PMID 16429126, 19536198]; NOP2 (IntAct) [PMID 19536198]; NOP53 (IntAct) [PMID 19536198]; NOP58 (IntAct) [PMID 16429126]; NOT3 (IntAct) [PMID 16429126, 19536198]; NPR1 (IntAct) [PMID 16429126, 17559233]; NRD1 (IntAct) [PMID 19536198]; NRG2 (IntAct) [PMID 19536198].
SSA2 interacts with NRP1 (IntAct) [PMID 16429126]; NSA2 (IntAct) [PMID 16429126]; NSG1 (IntAct) [PMID 16429126]; NSG2 (IntAct) [PMID 19536198]; NSL1 (IntAct/BioGRID) [PMID 14565975, 19536198]; NUF2 (IntAct) [PMID 19536198]; NUP133 (IntAct) [PMID 19536198]; NUP188 (IntAct) [PMID 16429126]; OCA5 (IntAct) [PMID 16429126]; OLA1 (IntAct) [PMID 16284124, 19536198]; OMA1 (IntAct) [PMID 19536198]; ORC1 (IntAct/BioGRID) [PMID 19536198, 20595233]; ORC2 (IntAct) [PMID 16429126, 19536198]; ORC4 (IntAct) [PMID 19536198]; ORC5 (IntAct) [PMID 19536198]; ORC6 (IntAct) [PMID 16429126, 19536198]; ORM1 (IntAct/BioGRID) [PMID 19536198, 22940862]; ORM2 (BioGRID) [PMID 22940862]; OXR1 (IntAct) [PMID 16429126]; PAB1 (IntAct) [PMID 16284124]; PAF1 (IntAct) [PMID 19536198]; PAN2 (IntAct) [PMID 16429126]; PAN3 (IntAct) [PMID 19536198]; PCF11 (IntAct) [PMID 16429126]; PCM1 (IntAct) [PMID 19536198].
SSA2 interacts with PDB1 (IntAct) [PMID 16429126]; PDX1 (IntAct) [PMID 19536198]; PEF1 (IntAct) [PMID 17559233]; PER1 (BioGRID) [PMID 22940862]; PET112 (IntAct) [PMID 19536198]; PEX10 (IntAct) [PMID 19536198]; PEX13 (IntAct) [PMID 16429126]; PEX5 (IntAct) [PMID 19536198]; PEX7 (IntAct) [PMID 19536198]; PGK1 (IntAct) [PMID 16284124, 16429126, 22034500]; PGM1 (IntAct) [PMID 16429126, 19536198]; PHB2 (IntAct) [PMID 16429126]; PIM1 (IntAct) [PMID 16429126, 19536198]; PIN4 (IntAct) [PMID 16429126]; PKP1 (IntAct) [PMID 19536198]; PLP2 (IntAct) [PMID 19536198]; PMS1 (IntAct/BioGRID) [PMID 16429126]; POP1 (IntAct) [PMID 19536198]; POP2 (IntAct) [PMID 16429126, 19536198]; PPT1 (IntAct) [PMID 16429126, 19536198]; PRB1 (IntAct) [PMID 19536198]; PRC1 (IntAct) [PMID 19536198]; PRP19 (IntAct) [PMID 19536198]; PTH2 (IntAct) [PMID 19536198]; PTK1 (IntAct) [PMID 17559233].
SSA2 interacts with PTK2 (IntAct/BioGRID) [PMID 17559233, 22940862]; PUS7 (IntAct) [PMID 19536198]; PWP1 (IntAct) [PMID 16429126, 19536198]; PWP2 (IntAct) [PMID 16429126]; RAD1 (IntAct/BioGRID) [PMID 19536198]; RAD17 (IntAct) [PMID 19536198]; RAD18 (IntAct) [PMID 19536198]; RAD50 (IntAct) [PMID 19536198]; RAD51 (IntAct) [PMID 16429126, 19536198]; RAD53 (IntAct) [PMID 19536198]; RAD9 (IntAct) [PMID 19536198]; RAI1 (IntAct) [PMID 17559233, 19536198]; RAX2 (BioGRID) [PMID 22940862]; RBL2 (IntAct) [PMID 17559233]; RCL1 (IntAct) [PMID 16429126]; RCN2 (IntAct) [PMID 17559233]; RFC1 (IntAct) [PMID 19536198]; RFC2 (IntAct) [PMID 16429126, 19536198]; RFC5 (IntAct) [PMID 19536198]; RFX1 (IntAct) [PMID 19536198]; RGS2 (IntAct) [PMID 19536198]; RIC1 (IntAct) [PMID 16429126, 19536198]; RIF1 (IntAct) [PMID 19536198]; RMI1 (IntAct) [PMID 19536198]; RNR1 (IntAct) [PMID 19536198].
SSA2 interacts with RNR2 (IntAct) [PMID 16429126, 19536198]; RNR4 (IntAct) [PMID 16429126, 19536198]; ROD1 (IntAct) [PMID 17559233, 19536198]; ROM1 (IntAct) [PMID 19536198]; RPF1 (IntAct) [PMID 19536198]; RPF2 (IntAct/BioGRID) [PMID 19536198, 21926967]; RPL13A (IntAct) [PMID 16284124, 22034500]; RPL23A (IntAct) [PMID 16429126]; RPL28 (IntAct) [PMID 19536198]; RPL30 (IntAct) [PMID 19536198]; RPL32 (IntAct) [PMID 22034500]; RPL5 (IntAct) [PMID 16284124]; RPN1 (IntAct/BioGRID) [PMID 16284124, 16429126, 19536198, 22940862]; RPN2 (IntAct/BioGRID) [PMID 16284124, 19536198, 22940862]; RPS13 (IntAct) [PMID 19536198]; RPS2 (IntAct) [PMID 16284124]; RPS27A (IntAct) [PMID 16284124, 19536198]; RPS3 (IntAct) [PMID 17559233, 19536198]; RPS5 (IntAct) [PMID 22034500]; RRP1 (IntAct) [PMID 19536198]; RRP12 (IntAct/BioGRID) [PMID 16429126, 19536198]; RRP8 (IntAct) [PMID 19536198]; RRP9 (IntAct) [PMID 19536198]; RTF1 (IntAct) [PMID 19536198]; RTN1 (IntAct/BioGRID) [PMID 16429126, 19536198, 22940862].
SSA2 interacts with SAE2 (IntAct) [PMID 16429126, 19536198]; SAP1 (IntAct) [PMID 17559233]; SAP30 (IntAct) [PMID 16429126, 19536198]; SCO1 (IntAct) [PMID 16429126]; SDH1 (IntAct) [PMID 22034500]; SEC13 (IntAct) [PMID 16429126]; SEC63 (IntAct/BioGRID) [PMID 16429126, 22940862]; SEM1 (IntAct) [PMID 16284124, 19536198]; SEN1 (IntAct) [PMID 19536198]; SFI1 (IntAct) [PMID 19536198]; SGF29 (IntAct) [PMID 16429126]; SHC1 (IntAct) [PMID 19536198]; SIM1 (IntAct) [PMID 19536198]; SKP1 (BioGRID) [PMID 16432255, 18949821]; SLA2 (IntAct) [PMID 16429126]; SLF1 (IntAct) [PMID 19536198]; SLU7 (IntAct) [PMID 16429126, 19536198]; SLX4 (IntAct) [PMID 17559233]; SMC2 (IntAct) [PMID 19536198]; SMC3 (IntAct) [PMID 16429126, 19536198]; SMC6 (IntAct) [PMID 19536198]; SML1 (IntAct) [PMID 19536198]; SND1 (IntAct) [PMID 16429126, 17559233, 19536198]; SNF8 (IntAct) [PMID 19536198]; SNT1 (IntAct) [PMID 16429126, 17559233, 19536198].
SSA2 interacts with SOD1 (IntAct) [PMID 19536198]; SPG4 (IntAct) [PMID 19536198]; SPP1 (IntAct) [PMID 16429126, 19536198]; SPP2 (IntAct) [PMID 19536198]; SRC1 (IntAct) [PMID 19536198]; SRP14 (IntAct) [PMID 19536198]; SRP54 (IntAct) [PMID 16429126, 19536198]; SRP68 (IntAct) [PMID 19536198]; SSA1 (IntAct/BioGRID) [PMID 16219770, 16284124, 16429126, 17559233, 19536198, 21307595]; STP1 (IntAct) [PMID 19536198]; SUB1 (IntAct) [PMID 19536198]; SWI5 (IntAct) [PMID 19536198]; SWT1 (IntAct) [PMID 19536198]; SYF2 (IntAct) [PMID 19536198]; SYS1 (IntAct) [PMID 16429126]; SYT1 (IntAct/BioGRID) [PMID 17559233, 19536198, 22940862]; TAF1 (IntAct) [PMID 16429126]; TAF12 (IntAct) [PMID 19536198]; TAF13 (IntAct) [PMID 19536198]; TAF3 (IntAct) [PMID 19536198]; TAF4 (IntAct) [PMID 16429126]; TAF5 (IntAct) [PMID 16429126, 19536198]; TAF8 (IntAct) [PMID 16429126, 19536198]; TAF9 (IntAct) [PMID 19536198]; TAL1 (IntAct) [PMID 16284124, 19536198].
SSA2 interacts with TAN1 (IntAct) [PMID 19536198]; TDP1 (IntAct) [PMID 19536198]; TIF1 (IntAct) [PMID 16284124, 16429126, 19536198, 22034500]; TMC1 (IntAct) [PMID 19536198]; TOM1 (IntAct/BioGRID) [PMID 19536198, 27552055]; TOP1 (IntAct/BioGRID) [PMID 19536198]; TOP2 (IntAct) [PMID 19536198]; TOP3 (IntAct) [PMID 19536198]; TPI1 (IntAct) [PMID 19536198, 22034500]; TPK1 (IntAct) [PMID 16429126, 19536198]; TPS2 (IntAct) [PMID 16429126, 19536198]; TRA1 (IntAct) [PMID 19536198]; TRK1 (IntAct) [PMID 19536198]; TRM2 (IntAct) [PMID 19536198]; TRP2 (IntAct) [PMID 16429126]; TRP3 (IntAct) [PMID 16429126, 19536198]; TRR1 (IntAct) [PMID 16429126]; TRR2 (IntAct) [PMID 19536198]; TSR3 (IntAct) [PMID 16429126]; TTI1 (IntAct) [PMID 19536198]; TTI2 (IntAct) [PMID 19536198]; TYW1 (IntAct) [PMID 16429126, 19536198]; UBA1 (IntAct) [PMID 16429126, 19536198]; UBA3 (IntAct) [PMID 19536198]; UBP1 (IntAct) [PMID 16429126, 19536198].
SSA2 interacts with UBR2 (IntAct) [PMID 19536198]; UFD1 (IntAct) [PMID 16429126]; URB1 (IntAct) [PMID 19536198]; URB2 (IntAct) [PMID 19536198]; USB1 (IntAct) [PMID 19536198]; USO1 (IntAct) [PMID 16429126, 19536198]; UTP15 (IntAct) [PMID 19536198]; UTP18 (IntAct) [PMID 16429126]; UTP20 (IntAct) [PMID 19536198]; UTP23 (IntAct) [PMID 16429126]; UTP4 (IntAct) [PMID 16429126]; UTP6 (IntAct) [PMID 17559233]; VAC14 (IntAct/BioGRID) [PMID 16429126, 19536198, 22940862]; VPS16 (IntAct) [PMID 16429126]; VPS29 (IntAct) [PMID 19536198]; VPS35 (IntAct/BioGRID) [PMID 19536198, 22940862]; VPS36 (IntAct) [PMID 19536198]; VPS45 (IntAct) [PMID 16429126]; VPS52 (IntAct/BioGRID) [PMID 16429126, 19536198, 22940862]; VPS53 (IntAct) [PMID 16429126, 19536198]; VPS54 (IntAct/BioGRID) [PMID 16429126, 22940862]; VPS72 (IntAct) [PMID 19536198]; VPS8 (IntAct) [PMID 16429126]; XBP1 (IntAct) [PMID 16429126, 17559233]; XRN1 (IntAct) [PMID 16429126, 19536198].
SSA2 interacts with YAP1 (IntAct) [PMID 16429126, 19536198].
SSA2 is in a complex with HAP2 (IntAct) [PMID 11689685, 14681455]; SSA1 (IntAct) [PMID 11689685, 14681455].